# ZNF2 (zinc finger protein 2)

Organism: Homo sapiens
Source: ChEA3 tissue library, all tissues
Content: genes co-expressed with the factor in samples of this tissue

Co-expressed genes (300):
RP11-189G24.2, PAX6, RP11-359H18.2, EFCAB7, GVINP2, ZBTB8A, HYCC2, ZNF506, RP11-113D6.10, EAF1, RP11-358L22.2, RP11-628J14.1, TOMM70, BRWD1, IQCK, HS6ST3, MARCKSL1P2, TRPV5, AP002962.1, MOGAT3, SAG, RP11-307A17.2, TCF23, STRN3, TSPAN10,
OR4G3P, RP11-93I21.2, TMTC3, CNR2, CMB9-22P13.1, CTD-2521M24.4, SKA2, ZBTB8B, USHBP1, CATSPERG, FNIP1, RP11-1281K21.1, PAAF1, XPNPEP3, RP11-484L7.1, STPG1, ARID4B, PES1P2, CRX, RP11-111M22.2, CCDC122, LYSMD1, MCF2L2, AC007394.3, TRUB2,
NEK5, Z97634.3, ORC6, RP11-515E23.1, LHFPL5, GRAMD4P3, USP8, AP006285.1, AP006285.2, PCDHB1, RP11-46I8.1, RP11-15G8.1, RP11-310H4.6, TCEANC2, MARVELD2, GSTO2, TKTL1, ZNF570, TMEM68, THAP5, PPWD1, KBTBD7, NOG, FADS6, CRPPA,
NTNG1, ZBTB25, SNX25, ZNF26, FOXL2NB, ZNF726, NIFKP4, CERS5, ACOXL, CEP41, UBXN2A, FAM120B, METTL2A, KCNG4, RP11-804H8.5, RP11-24B13.2, KCNV1, YWHAQP5, FBXO48, RP11-339B9.1, ZNF674, RP11-480I12.9, ZNF543, C2orf92, PDZD7,
APOBEC3D, ZNF583, HAP1, ZNF716, ZNF70, TMEM213, LPIN3, TRIM73, HCAR1, AP4S1, MPV17L, TMED4, DMC1, SPATA4, SLC60A2P1, CHST12, TET1P1, ZNF793, RP5-1000K24.2, HSD17B7, AC156455.2, RP11-230C9.1, SLC14A2, DCDC1, NPFFR1,
TMEM266, ALG14, RAD54L2, PPP1CB, FLT3LG, ZNF713, NCMAP, GJD4, EFCAB11, ZNF568, SLC19A4P, ABCA17P, PDE6A, KLHL33, AC073065.3, RP11-74M13.4, ZC3H14, CRB1, CEACAM22P, TSLIG1, PCDHA9, KIAA1549L, CTD-2547L16.3, EYA3, SPATA31A7,
RP11-154D6.2, ZNF99, CATSPER2, RP11-2I17.1, MORN3, RP11-354K4.1, AIPL1, CEP43, DDX6P2, CTD-2542C24.2, SYT14, CCNB3P1, CRYZL1, HNRNPKP3, SENP5, RP11-551L14.4, RNFT2, RP1-272E8.1, SRGAP1, ZNF557, SLC9A4, ODAPH, RP11-435I10.4, ATP1A4, OR6R2P,
RP11-229P13.2, RP11-606M12.1, SCRG1, CFAP97D1, RP11-503N18.5, RP11-616L12.4, GEMIN6, C5AR2, CDKL1, FFAR4, MKRN9P, RPLP0P2, ZNF549, SCAI, CMC2, PCDHB13, SLC29A4, CA5A, LYPD5, ZNF626, ZNF773, ZNF284, C2orf81, RP11-617J18.1, SPATA17,
RAD52, ZNF527, ZNF688, ABCB5, RP11-346I3.2, ASB3, FLACC1, MTFMT, RPS6KA5, OLA1P3, LCLAT1, ASAP1, LGSN, MAS1, ZNF66, AC005752.10, PLEKHD1, IDO2, WNT9B, IFT22, C1orf167, CHAF1B, FAAP24, TSLIG3C, ASPA,
EIF4E, NUDT6, ZNF681, OPRD1, KLF2P4, F2RL3, ANAPC15, DLEU1, FAM76A, POLN, BTBD7P1, RPL21P103, FTLP10, RP11-1016B18.1, CACUL1, AC092580.1, HSP90AB7P, SHOX, IZUMO2, AP003068.18, SLC35E3, AC129778.2, PCDHA5, CCNHP1, ZNF285,
ZKSCAN3, NUGGC, RP1-34L19.1, CTC-543D15.1, PGBD4, ZC3H11B, RNF2, SCIN, CCDC30, PKD1L2, C17orf75, RP5-961K14.2, MIXL1, SLC25A45, HINFP, PLA2G4C, ZSCAN5A, PIAS2, AAMDC, ZNF260, SLC26A8, MPLKIP, SGK3, ZNF891, DAPK2,
KB-1980E6.2, PLD5, RP11-447H19.3, SLC36A2, FAM204A, LYRM2, ZNG1E, PAFAH1B2, RSPH3, KCTD19, FRMPD1, AP005901.1, HDIP1, RP11-805L22.2, MGC2752, SENP8, KIAA1210, MANSC1, SUZ12P1, ZNF283, OTUD6A, TRAPPC2, OR11K1P, ZNF791, CDKL5
